mianserin
Rattus norvegicus, DrugCentral

Targets (22):
- Drd3 (dopamine receptor D3): pKi 5.82; gpcr
- Htr3a (5-hydroxytryptamine receptor 3A): pKi 7.15; ion channel
- Drd1 (dopamine receptor D1): pKi 5.85; gpcr
- Htr3b (5-hydroxytryptamine receptor 3B): pKi 7.15; ion channel
- Adra1b (adrenoceptor alpha 1B): pKi 7.18; gpcr
- Htr1d (5-hydroxytryptamine receptor 1D): pKi 6.24; gpcr
- Htr1f (5-hydroxytryptamine receptor 1F): pKi 6.24; gpcr
- Drd2 (dopamine receptor D2): pKi 6.08; gpcr
- Htr1a (5-hydroxytryptamine receptor 1A): pKi 6.24; gpcr
- Adra2c (adrenoceptor alpha 2C): pKi 7.21; gpcr
- Adra2b (adrenoceptor alpha 2B): pKi 7.21; gpcr
- Slc6a4 (solute carrier family 6 member 4): pIC50 5.54; transporter
- Adra2a (adrenoceptor alpha 2A): pKi 7.21; gpcr
- Htr7 (5-hydroxytryptamine receptor 7): pKi 7.2; gpcr
- Htr6 (5-hydroxytryptamine receptor 6): antagonist; pKi 7.4; gpcr
- Chrm5 (cholinergic receptor, muscarinic 5): pIC50 5.72; gpcr
- Htr2b (5-hydroxytryptamine receptor 2B): pKi 8.96; gpcr
- Htr1b (5-hydroxytryptamine receptor 1B): pKi 5.33; gpcr
- Htr2a (5-hydroxytryptamine receptor 2A): pKi 8.82; gpcr
- Slc6a2 (solute carrier family 6 member 2): pKi 7.59; transporter
- Htr2c (5-hydroxytryptamine receptor 2C): pKi 8.85; gpcr
- Adra1a (adrenoceptor alpha 1A): pIC50 10.15; gpcr
